O-palmitoyltransferase activity
Escherichia coli K-12, Gene Ontology annotations

Catalysis of the transfer of a palmitoyl group to an oxygen atom on the acceptor molecule.

Identifier: GO:0016416
Parent terms: is a palmitoyltransferase activity
Aspect: molecular function
Evidence codes: IDA direct assay; IEA electronic annotation

Genes annotated directly (1):
- pagP (Lipid A palmitoyltransferase): enables, IDA PMID:11013210; IEA
